Glaucoma, Angle-Closure
Homo sapiens, Enrichr library PhenGenI Association 2021

Set type: genes mapped to variants associated with a trait
Resource: https://www.ncbi.nlm.nih.gov/gap/phegeni

Genes (10):
C10orf53, COL11A1, DPM2, EEIG1, EPDR1, FERMT2, GLIS3, PCMTD1, PLEKHA7, ST18
